Organism: Sus scrofa
Source: Gene Ontology annotations
Aspect: biological process
Evidence codes: IBA biological aspect of ancestor; IEA electronic annotation

Genes annotated directly (2):
- GJA1 (gap junction protein alpha 1): involved in, IEA
- NPVF (neuropeptide VF precursor): involved in, IBA; IEA

Further genes annotated to more specific terms (1):
INHBB

GO term: negative regulation of gonadotropin secretion
Any process that stops, prevents, or reduces the frequency, rate or extent of the regulated release of a gonadotropin.
Identifier: GO:0032277
Synonyms: down regulation of gonadotropin secretion; down-regulation of gonadotropin secretion; downregulation of gonadotropin secretion; negative regulation of gonadotrophin secretion
Parent terms: is a regulation of gonadotropin secretion; is a negative regulation of hormone secretion; is a negative regulation of multicellular organismal process
Regulates: negatively regulates gonadotropin secretion
Child terms with annotated genes: negative regulation of follicle-stimulating hormone secretion (1)
